Organism: Homo sapiens
Source: Harmonizome dataset TISSUES Text-mining Tissue Protein Expression Evidence Scores
Set type: tissue
Association: protein-tissue associations from automated text-mining of biomedical literature
Measurement: association by text-mining

Genes (14):
- HCK (HCK proto-oncogene, Src family tyrosine kinase)
- IGF1 (insulin like growth factor 1)
- PDGFRB (platelet derived growth factor receptor beta)
- TOP1 (DNA topoisomerase I)
- IGF1R (insulin like growth factor 1 receptor)
- FLT3 (fms related receptor tyrosine kinase 3)
- IGF2 (insulin like growth factor 2)
- LCK (LCK proto-oncogene, Src family tyrosine kinase)
- KDR (kinase insert domain receptor)
- AKT1 (AKT serine/threonine kinase 1)
- INSR (insulin receptor)
- DNTT (DNA nucleotidylexotransferase)
- SRC (SRC proto-oncogene, non-receptor tyrosine kinase)
- VEGFA (vascular endothelial growth factor A)

Gene set: nci-h526 cell
Human small cell lung cancer cell line; established from a 55 years old caucasian male. (BRENDA Tissue and Enzyme Source Ontology, BTO_0005366)
